# NR4A2 (nuclear receptor subfamily 4 group A member 2)

Organism: Homo sapiens
Source: ChEA3 tissue library, ovary
Content: genes co-expressed with the factor in samples of this tissue

Co-expressed genes (300):
KLF10, ATF3, RP11-759L5.2, RP11-30K9.7, CD83, DNAJB1, AC068137.13, IL1RN, BTG2, HSP90AB6P, ACTG1P21, DUSP2, TECRP2, BHLHE40, GAPDHP51, RP11-104D3.2, RPSAP28, ATP5F1BP1, RP11-329A14.2, RP11-429H5.1, RPLP0P11, RP11-307I14.2, RPL7AP38, OVOL1, RPS15AP25,
UCP2, EFNA1, CFL1P4, RP11-447H19.1, ACTBP2, RP11-388B24.4, ACTBP11, TRIB1, ZFP36, DNALI1, CXCL3, EEF1A1P17, VDAC2P2, BLNK, RP3-406A7.1, RP11-44N17.1, RPL7P5, DNAJB4, RAP2B, H3-5, RP1-146I3.1, USP2, RPSAP31, CD82, PHACTR1,
RP11-159H3.1, NFKBIA, MIDEAS, MAK, ELF3, RP11-481K9.4, ZNF331, MYL6P2, HCST, GEM, DNAJA1P3, TOB1, CCT5P2, RPSAP11, IFITM3, ATP5PBP7, PIGT, RP11-804H8.5, AC114755.4, HARBI1, RP11-361A23.3, ZFAND2A, AC139143.2, NAMPTP1, RP11-458F8.3,
POLR2J3, UBE2D3P2, GAPDHP63, RP11-958J22.2, AC104076.2, MAP3K8, PLAUR, BCL10, MAPK1IP1L, TMEM179B, CTC-512J14.7, HSPD1P8, UBE2NL, EEF1A1P7, FTH1P5, ENSAP1, RP11-215P8.1, FAM76A, CAPSL, CDC42P6, SPCS2P4, ZNF165, NPM1P34, DPP3P1, C6orf62,
CFAP90, HNRNPH1P3, CIMAP3, CXCL2, AC108039.1, MPZL3, DCP1A, GPNMB, DUSP10, FOXP1, RP11-147K6.2, C11orf52, CTB-85P21.1, RPL15P1, RP11-313E4.1, UBA52P3, OSCP1, CTD-2501O3.2, RP11-815N9.2, CDR2L, FXYD6P1, BROX, FOLR1, PRPF38A, SLC25A5P4,
MTND4P12, C2orf68, KLF4, RPL36AP6, GAPDHP65, RPL31P11, DNAJB1P1, TM4SF1, UPK3BL1, TPPP3, PPP1R15A, RBMXP1, RP11-343B5.1, RP11-305L7.5, RP11-544M22.13, HNRNPCP10, RPL4P3, TUBB1P1, IRF9, SLC25A5P2, SAT1, NUDT19, CTC-448F2.3, AC006445.6, MYL12BP3,
CH25H, RUBCN, ALDOAP2, FTLP17, PMAIP1, EIF1P7, CXCL8, RPS23P7, RNASEK-C17orf49, MTPAP, IQCK, S100A11, DPAGT1, IL17C, COX5BP1, NPM1P36, RNF19BPY, HMGN2P40, CXCL1, CD69, RP11-672L10.5, ACTBP6, GAPDHP25, RPL17P51, COQ10B,
CFAP126, RP11-352E6.2, PER2, PRPF38AP1, ATP5MC2P1, RPL3P11, AGR3, MTND2P16, PARD6B, EDN1, RPS26P2, TSC22D2, RP11-1036E20.7, CTSV, EGR1, NDUFC2-KCTD14, HSPA8P14, CLCF1, EIF5P1, RPL23AP8, RPS4Y2, ARID5B, RP4-570O12.2, MRPL36, S1PR2,
DEDD, RP11-371E8.2, MTCO1P53, HPRT1P2, ATP5PBP3, NR4A1, AC099535.4, ACTG1P14, CCL4, KRTAP4-12, CTC-260F20.3, RPL21P6, DAZAP2, CCL3L1, RPL3P2, ST3GAL1, CFAP276, CPVL, RP11-166J22.1, BZW1P1, AC093166.1, IFITM1, BIRC3, CCL3, DEPP1,
PSME2, RP3-334F4.2, MORN5, PSENEN, VWA5A, ARF6, ACTBP9, RPL7P27, ACTBL2, COX6CP10, KRTAP4-11, RP11-572M11.2, ITPKC, RP11-18B16.1, UBE2D4, TSPYL1, TMPRSS3, RPS8P6, RP11-64K7.1, BX255923.2, TENT5A, DNAJA4, ACVR2A, ZSCAN12P1, UQCR10,
PSMB5, TECR, CXCL17, GPR183, RP11-1035H13.3, TUBB4BP7, ALDOAP1, CCL4L2, AC104651.2, RP11-109P14.8, TEKT1, ZNF474, IFITM2, HSPA1L, ZMYND10, KRTAP4-6, CNOT9, ARFGAP2, PLEK, IL36G, RP3-382I10.7, PSMC1P11, TMEM139, MTCO2P22, SLC25A3P1,
SMIM22, BPIFB3, RP11-389O22.4, NKX3-1, ALDOA, HLA-DMA, RP11-467J12.4, GAPDHP29, HMGCL, RP3-406A7.3, UBBP2, THTPA, TUBA4B, ZBTB43, CCL2, GNAI2P1, CLU, HNRNPA1P56, CARD16, RP11-288E14.2, VGLL1, RPL5P15, RP11-16E23.4, ACTBP14, CREB3
